hypogonadism
Homo sapiens, DISEASES (Jensen lab), knowledge channel; confidence from 1 to 5

A gonadal disease that is characterized by diminished functional activity of the gonads.

Identifier: DOID:1924
Synonyms: hypergonadotropic hypogonadism
Parent terms: is a gonadal disease
Child terms with annotated genes: hypomyelinating leukodystrophy 7 (2); hypogonadotropic hypogonadism (26); Boucher-Neuhauser syndrome (1); Woodhouse-Sakati syndrome (1); gonadal dysgenesis (19); Klinefelter syndrome (33); Martsolf Syndrome (4)

Genes annotated directly (3):
- AXL (AXL receptor tyrosine kinase): confidence 5, MedlinePlus
- CCDC141 (coiled-coil domain containing 141): confidence 5, MedlinePlus
- SEMA7A (semaphorin 7A (JohnMiltonHagen blood group)): confidence 5, MedlinePlus

Genes annotated directly: confidence 5, MedlinePlus | confidence 4, UniProtKB-KW (17):
- ANOS1 (anosmin 1)
- CHD7 (chromodomain helicase DNA binding protein 7)
- DUSP6 (dual specificity phosphatase 6)
- FEZF1 (FEZ family zinc finger 1)
- FGF17 (fibroblast growth factor 17)
- FGF8 (fibroblast growth factor 8)
- FGFR1 (fibroblast growth factor receptor 1)
- FLRT3 (fibronectin leucine rich transmembrane protein 3)
- HS6ST1 (heparan sulfate 6-O-sulfotransferase 1)
- IL17RD (interleukin 17 receptor D)
- NSMF (NMDA receptor synaptonuclear signaling and neuronal migration factor)
- PROK2 (prokineticin 2)
- PROKR2 (prokineticin receptor 2)
- SEMA3A (semaphorin 3A)
- SOX10 (SRY-box transcription factor 10)
- SPRY4 (sprouty RTK signaling antagonist 4)
- WDR11 (WD repeat domain 11)

Genes annotated directly: confidence 4, UniProtKB-KW (4):
SMCHD1, NDNF, TCF12, GNRH1

Further genes annotated to more specific terms (39):
CBX2 CLPP CPE DCAF17 DHH DHX37 DMRT1 DMXL2 FSHB FTHL17 GNRHR HARS2 HSD17B4 KISS1 KISS1R LARS2 LHB MAP3K1 NHLH2 NR0B1 NR5A1 PNPLA6 POLR3A POLR3B PRDM13
RAB18 RAB3GAP1 RAB3GAP2 RNF216 SHOX SOX3 SOX9 SRY TAC3 TACR3 TBC1D20 TWNK WT1 ZFPM2
